microRNA set: negative regulation of ureter smooth muscle cell differentiation (GO:2000062)
Species: Mus musculus
Database: miEAA, GO Annotations indirect mature

microRNAs (11):
- mmu-miR-126a-5p
- mmu-miR-17-5p
- mmu-miR-1912-3p
- mmu-miR-210-3p
- mmu-miR-344d-3p
- mmu-miR-344e-3p
- mmu-miR-410-3p
- mmu-miR-425-5p
- mmu-miR-669a-3-3p
- mmu-miR-669a-3p
- mmu-miR-669o-3p
